Organism: Mus musculus
Source: miEAA, GO Annotations indirect mature

microRNAs (19):
- mmu-miR-125b-1-3p
- mmu-miR-181a-5p
- mmu-miR-1894-5p
- mmu-miR-206-3p
- mmu-miR-326-3p
- mmu-miR-330-5p
- mmu-miR-340-5p
- mmu-miR-344d-3p
- mmu-miR-344e-3p
- mmu-miR-3473c
- mmu-miR-34b-3p
- mmu-miR-362-5p
- mmu-miR-3971
- mmu-miR-410-3p
- mmu-miR-466f-3p
- mmu-miR-466l-3p
- mmu-miR-467f
- mmu-miR-669f-3p
- mmu-miR-760-5p

microRNA set: bundle of His development (GO:0003166)
